Organism: Mus musculus
Source: Gene Ontology annotations
Aspect: molecular function
Evidence codes: IEA electronic annotation; ISO sequence orthology; ISS sequence or structural similarity

Genes annotated directly (2):
- Nme1: enables, IEA; ISS; ISO
- Nme2: enables, IEA; ISS; ISO

GO term: protein histidine kinase activity
Catalysis of the reaction: ATP + protein L-histidine = ADP + protein phospho-L-histidine.
Identifier: GO:0004673
Synonyms: histidine kinase activity; protein-histidine kinase activity
Parent terms: is a protein kinase activity; is a phosphotransferase activity, nitrogenous group as acceptor
